telomere maintenance via telomere lengthening
Xenopus tropicalis, Gene Ontology annotations

Any process that contributes to the maintenance of proper telomeric length and structure by affecting and monitoring the activity of telomeric proteins and lengthening the telomeric DNA.

Identifier: GO:0010833
Parent terms: is a telomere maintenance
Child terms with annotated genes: telomere maintenance via telomerase (8)
Aspect: biological process
Evidence codes: IBA biological aspect of ancestor; IEA electronic annotation; ISS sequence or structural similarity

Genes annotated directly (3):
- ctc1 (CTS telomere maintenance complex component 1): involved in, IBA
- terf2ip (TERF2 interacting protein): acts upstream of or within, IEA | involved in, IBA
- stn1 (STN1, CST complex subunit): acts upstream of or within, ISS; IEA | involved in, IBA

Further genes annotated to more specific terms (8):
- ptges3 (prostaglandin E synthase 3)
- gar1 (GAR1 homolog, ribonucleoprotein)
- hmbox1 (homeobox containing 1)
- nhp2 (NHP2 ribonucleoprotein)
- rad50 (RAD50 homolog, double strand break repair protein)
- acd (ACD shelterin complex subunit and telomerase recruitment factor)
- terf1 (telomeric repeat binding factor (NIMA-interacting) 1)
- tert (telomerase reverse transcriptase)
